Organism: Mus musculus
Source: miEAA, miRTarBase mature

microRNAs (14):
- mmu-miR-5135
- mmu-miR-706
- mmu-miR-1199-5p
- mmu-miR-876-5p
- mmu-miR-1194
- mmu-miR-3089-5p
- mmu-miR-190a-5p
- mmu-miR-10b-5p
- mmu-miR-3074-2-3p
- mmu-miR-10a-5p
- mmu-miR-139-5p
- mmu-miR-1912-3p
- mmu-miR-665-3p
- mmu-miR-1195

microRNA set: Rbak
